# Gastrointestinal Ulceration, Recurrent, with Dysfunctional Platelets

Organism: Rattus norvegicus
Source: Rat Genome Database disease ontology annotations
Evidence codes: ISO sequence orthology

Recurrent gastrointestinal ulceration with dysfunctional platelets (GURDP) is an autosomal recessive disorder characterized by onset of severe gastrointestinal mucosal ulceration in early childhood. Affected individuals may have secondary iron deficiency anemia or malnourishment. Studies of platelet aggregation show a functional defect associated with decreased thromboxane-A2 production and decreased eicosanoid biosynthesis. The gastrointestinal disease is believed to result from decreased or absent production of prostaglandins that protect the gut mucosa. GURDP is caused by homozygous or compound heterozygous mutation in the PLA2G4A gene on chromosome 1q31.

Genes annotated directly (1):
- Pla2g4a (phospholipase A2 group 4A): ISO from OMIM; ISO from ClinVar PMID:25741868

Identifier: DOID:9000368
Synonyms: CYTOSOLIC PHOSPHOLIPASE-A2 ALPHA DEFICIENCY ASSOCIATED BLEEDING DISORDER; GURDP; Phospholipase A2, Group IVA, Deficiency of; PLA2G4A-related condition
Parent terms: is a blood platelet disease; is a lipid metabolism disorder; is a gastrointestinal system disease
